Disease: bone disease
Species: Mus musculus
Database: Alliance of Genome Resources disease annotations
Description: A connective tissue disease that affects the structure or development of bone or causes an impairment of normal bone function.
Identifier: DOID:0080001
Synonyms: bone diseases; DISORDER OF BONE; skeletal disease; skeletal disorder
Parent terms: is a musculoskeletal system disease; is a connective tissue disease
Child terms with annotated genes: proximal symphalangism (2); bone benign neoplasm (25); spinal disease (463); neurodevelopmental disorder with hypotonia, language delay, and skeletal defects with or without seizures (1); bone remodeling disease (179); bone development disease (582); ischemic bone disease (30); bone structure disease (82); bone resorption disease (105); Catel Manzke syndrome (1); geroderma osteodysplasticum (1); paracoccidioidomycosis (8); primary hypertrophic osteoarthropathy (2); cystic echinococcosis (6); bone inflammation disease (606); arthropathy (600); Bone Malalignment (2); Metabolic Bone Diseases (116); Joint Dislocations (5); Bone Neoplasms (330); Infectious Bone Diseases (52); Endocrine Bone Diseases (53); Bone Cysts (5); visceral leishmaniasis (13); orbital disease (88)
Further genes annotated only to more specific terms: 1482
Evidence codes: IEA electronic annotation; TAS traceable author statement

Associated genes (21):
- Ccn2 (cellular communication network factor 2): marker via orthology, IEA based on Ccn2 (Rno)
- Akp3 (alkaline phosphatase 3, intestine, not Mn requiring): implicated via orthology, IEA based on PHO8 (Sce)
- Aspn (asporin): implicated via orthology, IEA based on ASPN (Hsa)
- Npr3 (natriuretic peptide receptor 3): implicated, TAS (Npr3<kylb>) PMID:27959934
- Alox12 (arachidonate 12-lipoxygenase): implicated via orthology, IEA based on ALOX12 (Hsa)
- Pdgfd (platelet-derived growth factor, D polypeptide): implicated via orthology, IEA based on PDGFD (Hsa)
- Mmp13 (matrix metallopeptidase 13): marker via orthology, IEA based on MMP13 (Hsa)
- Enpp1 (ectonucleotide pyrophosphatase/phosphodiesterase 1): marker via orthology, IEA based on ENPP1 (Hsa)
- Ghrhr (growth hormone releasing hormone receptor): implicated via orthology, IEA based on GHRHR (Hsa)
- Mir34a (microRNA 34a): marker via orthology, IEA based on MIR34A (Hsa)
- Brip1 (BRCA1 interacting protein C-terminal helicase 1): implicated via orthology, IEA based on BRIP1 (Hsa)
- Ephx1 (epoxide hydrolase 1, microsomal): implicated via orthology, IEA based on EPHX1 (Hsa)
- Alppl2 (alkaline phosphatase, placental-like 2): implicated via orthology, IEA based on PHO8 (Sce)
- Fgfr1 (fibroblast growth factor receptor 1): implicated via orthology, IEA based on egl-15 (Cel)
- Fgfr2 (fibroblast growth factor receptor 2): implicated via orthology, IEA based on egl-15 (Cel)
- Alpi (alkaline phosphatase, intestinal): implicated via orthology, IEA based on PHO8 (Sce)
- Alpl (alkaline phosphatase, liver/bone/kidney): implicated via orthology, IEA based on PHO8 (Sce)
- Fgfr3 (fibroblast growth factor receptor 3): implicated via orthology, IEA based on egl-15 (Cel)
- Pon1 (paraoxonase 1): marker via orthology, IEA based on PON1 (Hsa)
- Fgfr4 (fibroblast growth factor receptor 4): implicated via orthology, IEA based on egl-15 (Cel)
- Fgf2 (fibroblast growth factor 2): implicated via orthology, IEA based on FGF2 (Hsa)
